GO term: organelle transport along microtubule
Species: Xenopus tropicalis
Database: Gene Ontology annotations
Description: The directed movement of an organelle along a microtubule, mediated by motor proteins. This process begins with the attachment of an organelle to a microtubule, and ends when the organelle reaches its final destination.
Identifier: GO:0072384
Synonyms: microtubule-based organelle localization
Parent terms: is a transport along microtubule; is a establishment of organelle localization
Child terms with annotated genes: vesicle transport along microtubule (16); mitochondrion transport along microtubule (7)
Aspect: biological process
Evidence codes: IBA biological aspect of ancestor; ISS sequence or structural similarity

Genes annotated directly (3):
- borcs5 (BLOC-1 related complex subunit 5): acts upstream of or within, ISS | involved in, IBA
- copg1 (COPI coat complex subunit gamma 1): involved in, IBA
- copg2 (COPI coat complex subunit gamma 2): involved in, IBA

Further genes annotated to more specific terms (23):
actr10, ap3b1, ap3b2, ap3d1, armc10, bicdl1, bicdl2, bloc1s1, bloc1s2, cln3, dtnbp1, hap1, htt, kif28, kifbp, nde1, ndel1, rhot1, rhot2, spast, sybu, trak1, trak2
